Gene set: HP_SUDDEN_CARDIAC_DEATH
Species: Homo sapiens
Database: MSigDB 2026.2.Hs, Human Phenotype Ontology
Description: Sudden cardiac death. The heart suddenly and unexpectedly stops beating resulting in death within a short time period (generally within 1 h of symptom onset). [https://orcid.org/0000-0002-0736-9199]
Exact source: HP:0001645

Members (104):
- ABCA12 (ATP binding cassette subfamily A member 12)
- ABCC6 (ATP binding cassette subfamily C member 6)
- ABCG5 (ATP binding cassette subfamily G member 5)
- ABCG8 (ATP binding cassette subfamily G member 8)
- ACAD9 (acyl-CoA dehydrogenase family member 9)
- ACADVL (acyl-CoA dehydrogenase very long chain)
- AGK (acylglycerol kinase)
- AKT1 (AKT serine/threonine kinase 1)
- ALG10B (ALG10 alpha-1,2-glucosyltransferase B)
- ANK2 (ankyrin 2)
- APOB (apolipoprotein B)
- BAZ1B (bromodomain adjacent to zinc finger domain 1B)
- BUD23 (BUD23 rRNA methyltransferase and ribosome maturation factor)
- CACNA1C (calcium voltage-gated channel subunit alpha1 C)
- CACNA2D1 (calcium voltage-gated channel auxiliary subunit alpha2delta 1)
- CALM1 (calmodulin 1)
- CASQ2 (calsequestrin 2)
- CLCF1 (cardiotrophin like cytokine factor 1)
- CLIP2 (CAP-Gly domain containing linker protein 2)
- CPT1A (carnitine palmitoyltransferase 1A)
- CRLF1 (cytokine receptor like factor 1)
- CSRP3 (cysteine and glycine rich protein 3)
- DES (desmin)
- DNAJC19 (DnaJ heat shock protein family (Hsp40) member C19)
- DNAJC30 (DnaJ heat shock protein family (Hsp40) member C30)
- DPP6 (dipeptidyl peptidase like 6)
- DSC2 (desmocollin 2)
- DSG2 (desmoglein 2)
- DSP (desmoplakin)
- DTNA (dystrobrevin alpha)
- EIF4H (eukaryotic translation initiation factor 4H)
- ELN (elastin)
- EMD (emerin)
- ENPP1 (ectonucleotide pyrophosphatase/phosphodiesterase 1)
- EYA4 (EYA transcriptional coactivator and phosphatase 4)
- FHL1 (four and a half LIM domains 1)
- FHOD3 (formin homology 2 domain containing 3)
- FKBP6 (FKBP prolyl isomerase family member 6 (inactive))
- FLNC (filamin C)
- GNAI2 (G protein subunit alpha i2)
- GNB2 (G protein subunit beta 2)
- GPD1L (glycerol-3-phosphate dehydrogenase 1 like)
- GTF2I (general transcription factor IIi)
- GTF2IRD1 (GTF2I repeat domain containing 1)
- GTF2IRD2 (GTF2I repeat domain containing 2)
- GYS1 (glycogen synthase 1)
- HCN4 (hyperpolarization activated cyclic nucleotide gated potassium channel 4)
- HLA-B (major histocompatibility complex, class I, B)
- HLA-DRB1 (major histocompatibility complex, class II, DR beta 1)
- IKZF1 (IKAROS family zinc finger 1)
- JUP (junction plakoglobin)
- KCNE1 (potassium voltage-gated channel subfamily E regulatory subunit 1)
- KCNE2 (potassium voltage-gated channel subfamily E regulatory subunit 2)
- KCNH2 (potassium voltage-gated channel subfamily H member 2)
- KCNJ2 (potassium inwardly rectifying channel subfamily J member 2)
- KCNQ1 (potassium voltage-gated channel subfamily Q member 1)
- KLHL24 (kelch like family member 24)
- LDB3 (LIM domain binding 3)
- LDLR (low density lipoprotein receptor)
- LDLRAP1 (low density lipoprotein receptor adaptor protein 1)
- LEMD2 (LEM domain nuclear envelope protein 2)
- LIMK1 (LIM domain kinase 1)
- LMNA (lamin A/C)
- LRP6 (LDL receptor related protein 6)
- METTL27 (methyltransferase like 27)
- MYBPC3 (myosin binding protein C3)
- MYH7 (myosin heavy chain 7)
- MYL2 (myosin light chain 2)
- MYL3 (myosin light chain 3)
- MYOZ2 (myozenin 2)
- NCF1 (neutrophil cytosolic factor 1)
- NKX2-5 (NK2 homeobox 5)
- NUP155 (nucleoporin 155)
- P4HA2 (prolyl 4-hydroxylase subunit alpha 2)
- PCSK9 (proprotein convertase subtilisin/kexin type 9)
- PGM1 (phosphoglucomutase 1)
- PKP2 (plakophilin 2)
- PPA2 (inorganic pyrophosphatase 2)
- PRKAG2 (protein kinase AMP-activated non-catalytic subunit gamma 2)
- PTPN22 (protein tyrosine phosphatase non-receptor type 22)
- RBM20 (RNA binding motif protein 20)
- RFC2 (replication factor C subunit 2)
- RRAGD (Ras related GTP binding D)
- RYR2 (ryanodine receptor 2)
- SCN4B (sodium voltage-gated channel beta subunit 4)
- SCN5A (sodium voltage-gated channel alpha subunit 5)
- SGCD (sarcoglycan delta)
- SLC4A3 (solute carrier family 4 member 3)
- STX1A (syntaxin 1A)
- SYNE1 (spectrin repeat containing nuclear envelope protein 1)
- SYNE2 (spectrin repeat containing nuclear envelope protein 2)
- TBL2 (transducin beta like 2)
- TGFB3 (transforming growth factor beta 3)
- TMEM270 (transmembrane protein 270)
- TMEM43 (transmembrane protein 43)
- TNNC1 (troponin C1, slow skeletal and cardiac type)
- TNNI3 (troponin I3, cardiac type)
- TNNT2 (troponin T2, cardiac type)
- TPM1 (tropomyosin 1)
- TRDN (triadin)
- TRIM63 (tripartite motif containing 63)
- TTN (titin)
- VPS37D (VPS37D subunit of ESCRT-I)
- WAS (WASP actin nucleation promoting factor)
